Gene set: PMC4419418-13104 2015 1136 MOESM3 ESM.xls-Direct Reg Up In dwarf-entites-Name
Species: Homo sapiens
Database: Enrichr library Rummagene signatures
Study: PMC4419418
Set type: gene sets mined from supplementary tables of open-access papers
Resource: https://rummagene.com/

Labelled up (473):
AADAC, AATF, ABCC4, ABCC9, ABCG5, ABLIM1, ABLIM3, ACACA, ACAD9, ADAM19, ADAMTS10, ADAMTS2, ADAP1, ADAP2, ADGRB3, ADSS1, AHCY, AKAP12, AMPD3, ANG, APC, ARFGAP1, ARID1B, ARL4D, ARMCX1,
ARRB1, ASB13, ASZ1, ATF2, ATF4, ATF7, ATG5, ATP11C, ATP6V1H, B3GALT2, B4GALT1, B4GALT6, BAG5, BBS2, BCO1, BET1, BIRC6, BMPR2, BORCS8-MEF2B, BPTF, BRCA1, BRMS1, BRWD1, BTG2, BTK,
BUB1B, C1QTNF12, C9, CA13, CABP5, CACNA1A, CCL5, CCND3, CCNE2, CD1D, CD247, CD2BP2, CDCA5, CDH17, CDH26, CDH9, CDKN2D, CEBPB, CELF1, CES1, CES1P1, CGA, CHRNE, CLDN19, CLIP3,
CLK3, CMKLR1, CNIH3, CNKSR2, CNN2, CNN3, CNTN6, CORO1C, CR2, CRTAP, CRYGS, CSNK1A1, CTH, CTNNB1, CTSE, CTSW, CXCL1, CXCL2, CXCL3, CXCR3, CYTH2, DDX21, DEFB1, DENND10, DENND10P1,
DERL2, DESI2, DHX35, DLEC1, DMXL1, DNAJC4, DOK1, DPM2, DTYMK, DUSP2, DYNLT1, EBF1, EBF2, EBF3, EEFSEC, EFHD2, EGFR, ELOF1, ENTPD3, EPB41L2, EPB41L5, EPHA1, EPHB4, ERCC1, ERCC2,
ETHE1, EYA3, F2RL3, FABP6, FAIM, FBN1, FBXW4, FBXW8, FEN1, FERMT2, FHAD1, FHOD1, FKBP10, FKBP1A, FKBP1C, FLRT3, FMO1, FOXN3, FSTL5, FUBP1, FUT1, FUT4, FXYD6, FXYD6P3, GABBR1,
GABRD, GALNT13, GALNT3, GATB, GBP1, GBP2, GBP3, GDF3, GDF6, GIT1, GMFB, GOPC, GPR173, GPR174, GPR39, GPRC5B, GRAP, GRAPL, GRK5, GUCA2A, GUCY2F, GYS1, H3C13, H3C14, H3C15,
H3C2, HAGH, HEMK1, HEXA, HHAT, HHIP, HLA-DQA1, HLA-DQA2, HOMER1, HSD17B2, HSD3B1, HSD3B2, HSF2BP, HSPA13, HSPA9, ICAM2, IFI35, IGF1R, IGFBP4, IGSF8, IHH, IL10, IL22, INPP5D, IRF9,
ITIH2, JMJD6, JOSD2, KCNQ1, KIF17, KIF5C, KIFC3, KLHL21, KMT2C, KRT6A, KRT6B, KRT6C, KYAT1, LACTB, LAT, LATS1, LEF1, LGMN, LOXL4, LRG1, LRP1, LSM1, LTBP1, LZTR1, MADCAM1,
MAGOH, MAP1B, MAP2K3, MAP2K4, MATR3, MCOLN1, MDGA2, MED26, MEF2B, MELK, MICA, MICB, MLLT3, MLXIPL, MNT, MOGS, MOV10L1, MPDZ, MRAP, MRPL39, MRPS12, MSH3, MTAP, MYB, MYH11,
MYOG, MZF1, NAA80, NAGK, NAGLU, NCSTN, NEB, NECTIN1, NET1, NFX1, NOL9, NOP14, NOTCH4, NOVA1, NPM2, NPPC, NRDC, NUBPL, NUDT8, NUMBL, NUP205, NXPH3, OPRL1, OS9, OSR1,
P4HTM, PAK2, PAPOLG, PAWR, PCID2, PCK2, PDCD6IP, PDE2A, PDLIM5, PDZD11, PEMT, PGA3, PGA4, PGA5, PHACTR3, PHB1, PHEX, PHOSPHO1, PHYHIP, PIGF, PKIB, PLEC, PLEKHA2, PLXNB1, POC1B,
PODXL, PON2, POR, PPARGC1A, PPFIBP2, PPIL2, PPP2R3B, PPP2R5B, PPP3CB, PRDM1, PRKAG2, PRKCG, PRKRA, PRL, PRNP, PRPF18, PRPSAP1, PRSS12, PRSS22, PSMA2, PSMD5, PTAFR, PTGR1, PTK6, PTPN1,
PTPRJ, PUS7, R3HDM2, RAB1A, RAD17, RANGAP1, RBCK1, RBM7, RCC1, RFX1, RHBDL2, RLBP1, RNF19A, RPL3L, RPS6, RPS6KA6, RUSC2, RUVBL1, S100A1, SAA1, SAA2, SAFB, SATB1, SEC13, SEMA3D,
SFTPD, SLC11A1, SLC23A1, SLC29A1, SLC2A10, SLC34A1, SLC44A1, SLC45A1, SLC6A20, SLCO1B1, SLCO1B3, SLCO1B7, SLCO2A1, SMARCA1, SMARCD3, SNAI1, SNRNP40, SNRPA, SNTA1, SNX1, SNX5, SOST, SP110, SP2, SPEN,
SPINT1, SPPL2B, SRSF4, ST3GAL3, STAC, STAG1, STAP1, STX16, SUN1, SURF1, SYNE2, TAF5, TAOK1, TBC1D10A, TCF7L1, TEAD3, TFDP1, TFDP3, TGFBR2, TIAL1, TLE3, TLK2, TM9SF3, TMOD3, TNFRSF10A,
TNFRSF10B, TNFRSF10C, TNFRSF10D, TOP3B, TPM4, TPP2, TRA2B, TRAF7, TRDN, TREH, TRIM17, TRIM3, TRIM34, TRIP11, TROAP, TRPC6, TRPM7, TTLL5, TUBG1, TUBGCP2, TUBGCP5, TXNDC17, UBAP1, UBE2N, UBE2NL,
UBL5, UBTF, UNC13A, UPF3B, USF1, USH1G, USP12, USP37, USP38, USP44, USP47, VAMP3, VIM, VTA1, WDR41, WDR6, WDR74, XKR8, YPEL2, ZBTB2, ZBTB33, ZC3H7A, ZCCHC10, ZCCHC7, ZDHHC7,
ZFAND1, ZFYVE21, ZMPSTE24, ZMYM2, ZNF117, ZNF205, ZNF263, ZNF281, ZNF335, ZNF385A, ZNF490, ZNF593, ZNF595, ZNF708, ZNF716, ZNF718, ZNF726, ZNF728, ZNF732, ZNF90, ZRSR2, ZRSR2P1, ZSCAN2
